# appendix carcinoma

Organism: Homo sapiens
Source: Harmonizome dataset DISEASES Text-mining Gene-Disease Association Evidence Scores
Set type: disease
Association: gene-disease associations from automated text-mining of biomedical literature
Measurement: association by text-mining

An appendix cancer that has_material_basis_in abnormally proliferating cells derives_from epithelial cells. (Human Disease Ontology, DOID_4902)

Genes (14):
GCNA, ALCAM, CDX2, KRT7, RHCE, KRT20, RHD, SMUG1, MUC2, TIMP2, HIF1A, TIMP1, RET, NRAS
